# flotillin complex

Organism: Homo sapiens
Source: Harmonizome dataset GO Cellular Component Annotations 2023
Set type: cellular component
Association: gene-cellular component associations from curated gene annotations
Measurement: association by literature curation

A protein complex that contains flotillin-1 and flotillin-2, and may contain associated proteins. Flotillins associate into membrane microdomains resembling caveolae. (Gene Ontology, GO_0016600)

Genes (7):
- CORO1C (coronin 1C)
- FLOT2 (flotillin 2)
- SLC6A3 (solute carrier family 6 member 3)
- CDH1 (cadherin 1)
- FLOT1 (flotillin 1)
- CBL (Cbl proto-oncogene)
- SORBS1 (sorbin and SH3 domain containing 1)

Link: http://amigo.geneontology.org/amigo/term/GO:0016600
